GO term: calcium-dependent carbohydrate binding
Species: Danio rerio
Database: Gene Ontology annotations
Description: Binding to a carbohydrate in the presence of calcium.
Identifier: GO:0120153
Parent terms: is a carbohydrate binding
Aspect: molecular function
Evidence codes: ISS sequence or structural similarity

Genes annotated directly (1):
- colec11 (collectin subfamily member 11): enables, ISS
